Oncorhynchus mykiss: curated Gene Ontology annotations (part 3 of 5)
Source: UniProt-GOA
Evidence codes: EXP inferred from experiment; IC inferred by curator; IDA direct assay; IMP mutant phenotype; IPI physical interaction; ISS sequence or structural similarity; NAS non-traceable author statement; ND no data; TAS traceable author statement

dense body (cellular component, GO:0097433)
- B-actin: located in, ISS

endoplasmic reticulum (cellular component, GO:0005783)
- IL1RL1 (Interleukin 1 receptor-like 1 (ST2L)): located in, IDA PMID:27776995

endoplasmic reticulum lumen (cellular component, GO:0005788)
- selenof (Selenoprotein F): located in, ISS

endoplasmic reticulum membrane (cellular component, GO:0005789)
- sec61aa (Protein transport protein Sec61 subunit alpha isoform A): located in, ISS
- cisd2a: located in, ISS
- cisd2b: located in, ISS
- sec61ab (Protein transport protein Sec61 subunit alpha isoform B): located in, ISS

extracellular region (cellular component, GO:0005576)
- B2MG (Beta-2-microglobulin): located in, IDA PMID:24607971
- ghrl: located in, IDA PMID:19896947; located in, IDA PMID:17466549
- S4VG78: located in, IDA PMID:23645152
- rbp4b (Retinol-binding protein 4-B): located in, IDA PMID:15748715; located in, IDA PMID:1740159
- c3: located in, ISS
- IGF1: located in, IDA PMID:26144599; located in, IDA PMID:8536933; located in, IDA PMID:15604305
- c9 (Complement component C9): located in, ISS
- SODC: located in, IDA PMID:23207478
- lep: located in, IDA PMID:19362558; located in, IDA PMID:19793092
- itln: located in, IDA (part of blood plasma) PMID:18502147
- pomca (Pro-opiomelanocortin A): located in, ISS
- Q90XS7: located in, IDA PMID:7204972
- CBLNL (C1q domain-containing protein): located in, IDA PMID:16139357
- H2A: located in, IDA PMID:12164782
- LYG: located in, IDA PMID:11399507
- LepR: located in, IDA PMID:23645152
- LH beta: located in, IDA PMID:8724367; located in, IDA PMID:9653020; located in, IDA PMID:9436532
- IL8 (Chemokine interleukin-8-like domain-containing protein): located in, IDA (exists during cellular response to molecule of bacterial origin; exists during cellular response to molecule of bacterial origin) PMID:26363237
- B2m (Beta-2-microglobulin): located in, IDA PMID:24607971
- vgt: located in, IDA PMID:1751398; located in, IDA PMID:8069456; located in, IDA PMID:8882494
- Q9PT13 (Serotransferrin): located in, IDA PMID:16139357
- GHR2a: located in, IDA (part of blood plasma) PMID:9679093; located in, IDA (part of blood plasma) PMID:25159100
- gnrh3 (Progonadoliberin-3): located in, ISS
- grp: located in, ISS
- PGRP-L1 (Peptidoglycan recognition protein L1): located in, IDA PMID:27991595
- A3RID7 (Insulin): located in, IDA (part of blood plasma) PMID:16457827; located in, IDA PMID:12899843
- A0A060WZN4: located in, IDA PMID:18339711
- Q9I8H1 (Peptidase S1 domain-containing protein): located in, IDA PMID:11931018
- leg1 (Protein LEG1 homolog): located in, ISS
- gpx1b1: located in, IDA PMID:23207478
- Q8JIZ4 (Plasma retinol-binding protein II): located in, IDA PMID:15748715
- gpx1b2: located in, IDA PMID:23207478
- IL-8 (Chemokine interleukin-8-like domain-containing protein): located in, IDA (exists during cellular response to molecule of bacterial origin; exists during cellular response to molecule of bacterial origin) PMID:26363237
- O57523 (Apolipoprotein A-I-1): located in, IDA PMID:16139357
- Q5UTE7: located in, IDA PMID:23207478
- FSH beta: located in, IDA PMID:8724367; located in, IDA PMID:9369193; located in, IDA PMID:9653020
- c8b (Complement component C8 beta chain): located in, ISS
- P81018: located in, IDA PMID:18407519
- stl1: located in, IDA PMID:11471732; located in, IDA PMID:12031414
- gh1: located in, IDA PMID:1940716; located in, IDA PMID:19362558; located in, IDA PMID:10434933
- igf1: located in, IDA PMID:26144599; located in, IDA PMID:8536933; located in, IDA PMID:15604305
- SHBGb: located in, IDA PMID:18339711
- il6 (Interleukin-6): located in, ISS
- Q9DFF3: located in, IDA PMID:11399507
- gpx1a: located in, IDA PMID:23207478
- rbp4a (Retinol-binding protein 4-A): located in, IDA PMID:15748715; located in, IDA PMID:1740159
- SOD1: located in, IDA PMID:23207478
- pomcb (Pro-opiomelanocortin B): located in, ISS
- LOC110538491 (Chemokine interleukin-8-like domain-containing protein): located in, IDA (exists during cellular response to molecule of bacterial origin; exists during cellular response to molecule of bacterial origin) PMID:26363237
- tgfb1 (Transforming growth factor beta-1 proprotein): located in, ISS
- Q71B03 (Plasma retinol-binding protein II): located in, IDA PMID:15748715
- gh2: located in, IDA PMID:1940716; located in, IDA PMID:19362558; located in, IDA PMID:10434933
- vtg1: located in, IDA PMID:1751398; located in, IDA PMID:8069456; located in, IDA PMID:8882494
- A3RID6 (Insulin): located in, IDA (part of blood plasma) PMID:16457827; located in, IDA PMID:12899843
- P02264: located in, IDA PMID:12164782
- IGFBP1 (Insulin-like growth factor-binding protein 1): located in, IDA PMID:26144599
- P28499 (Substance P): located in, ISS
- stc: located in, IDA PMID:1778405; located in, IDA PMID:1936538; located in, IDA PMID:15201064
- il1b: located in, ISS
- TNF-alpha: located in, IDA PMID:20083499; located in, IDA PMID:21191000
- GTH alpha: located in, IDA PMID:1563611; located in, IDA PMID:10068502; located in, TAS PMID:17951533
- RBP (Plasma retinol-binding protein II): located in, IDA PMID:15748715
- rtST6GalNAc: located in, IDA PMID:15496590
- gnrh2 (Progonadoliberin-2): located in, ISS
- Q2WFI5: located in, IDA PMID:11792437; located in, IDA PMID:11121290; located in, IDA PMID:10779734
- P11941: located in, IDA PMID:11399507
- prl: located in, IDA PMID:1563611; located in, IDA PMID:12021171

female germ cell nucleus (cellular component, GO:0001674)
- stl3: located in, IDA PMID:25511304
- kpna7: located in, IDA PMID:25511304

filopodium (cellular component, GO:0030175)
- A0A060W386: located in, ISS (part of mesenchymal stem cell)
- LOC110491380: located in, ISS (part of mesenchymal stem cell)
- LOC110522536: located in, ISS (part of mesenchymal stem cell)
- LOC110497758: located in, ISS (part of mesenchymal stem cell)

focal adhesion (cellular component, GO:0005925)
- B-actin: located in, ISS

germinal vesicle (cellular component, GO:0042585)
- stl1: located in, IDA PMID:12031414

heterochromatin (cellular component, GO:0000792)
- cyp1a3: located in, IDA (part of hepatocyte) PMID:8339279
- CYP1A3: located in, IDA (part of hepatocyte) PMID:8339279
- cyp1a1: located in, IDA (part of hepatocyte) PMID:8339279

inclusion body (cellular component, GO:0016234)
- IL1RL1: located in, IDA PMID:27776995
- myd88: located in, IDA PMID:27776995

intermediate filament (cellular component, GO:0005882)
- vim: located in, ISS

juxtaparanode region of axon (cellular component, GO:0044224)
- kcna2: located in, ISS
- Q9I829: located in, ISS

keratin filament (cellular component, GO:0045095)
- krt18 (Keratin, type I cytoskeletal 18): located in, ISS

lamellipodium (cellular component, GO:0030027)
- A0A060W386: located in, ISS (part of mesenchymal stem cell)
- LOC110491380: located in, ISS (part of mesenchymal stem cell)
- LOC110522536: located in, ISS (part of mesenchymal stem cell)
- LOC110497758: located in, ISS (part of mesenchymal stem cell)

lysosome (cellular component, GO:0005764)
- il1b: located in, ISS

membrane (cellular component, GO:0016020)
- LHCGR: located in, IC PMID:17951533
- HSP90BA: located in, IDA (part of liver; part of heart) PMID:20483255
- Q9PT17: located in, IDA (part of olfactory bulb; part of preoptic nucleus; part of superior colliculus) PMID:7843564
- TSHR: located in, IC PMID:17951533; located in, IC PMID:19467235
- GHS-R (Growth hormone secretagogue receptor type 1): located in, IDA PMID:19896947
- GHR2a: located in, IDA PMID:10434933; located in, IDA PMID:9475405; located in, IDA (part of testis) PMID:1591351
- cyp2m1 (Cytochrome P450 2M1): located in, IMP PMID:9587416
- LOC110525630: located in, IDA PMID:12732336
- HSP90BB: located in, IDA (part of liver; part of heart) PMID:20483255
- vtg receptor: located in, IDA (part of oocyte) PMID:8882494
- slco1d1: located in, IDA (part of liver) PMID:25218291
- Q50H41: located in, IDA PMID:10434933; located in, IDA PMID:9475405; located in, IDA (part of testis) PMID:1591351
- LepR: located in, IDA (part of lateral tuberal nucleus; part of periventricular zone of hypothalamus; part of rostral tuberal nucleus) PMID:26667900; located in, IC PMID:24797628
- HSC70A: located in, IDA (part of liver; part of heart) PMID:20483255
- GHR2b: located in, IC PMID:22649371
- LepRtr3: located in, IC PMID:24797628
- ifnar2: located in, IC PMID:24244163
- hsc71: located in, IDA (part of liver; part of heart) PMID:20483255
- HSP70a: located in, IDA (part of heart) PMID:20483255
- slcold1: located in, IDA (part of liver) PMID:25218291
- adrb2: located in, NAS PMID:11737201
- HSP70b: located in, IDA (part of heart) PMID:20483255
- nr3c2: located in, IMP PMID:10802282
- Q6VYM6: located in, ISS
- L7UKG5 (G-protein coupled receptors family 1 profile domain-containing protein): located in, IDA PMID:24353268
- cyp3a27: located in, IDA PMID:12433811

membrane attack complex (cellular component, GO:0005579)
- c9: part of, ISS
- c8b: part of, ISS

microtubule cytoskeleton (cellular component, GO:0015630)
- gapdh: located in, ISS

microvillus membrane (cellular component, GO:0031528)
- cyp1a3: located in, IDA (part of bile canaliculus) PMID:8339279
- CYP1A3: located in, IDA (part of bile canaliculus) PMID:8339279
- cyp1a1: located in, IDA (part of bile canaliculus) PMID:8339279

mitochondrial inner membrane (cellular component, GO:0005743)
- mt-co2: located in, ISS
- cyp11a1: located in, ISS
- mt-co3: located in, ISS
- P80335 (Cytochrome c oxidase subunit 8B, mitochondrial): located in, ISS
- mt-co1: located in, ISS
- P80332 (Cytochrome c oxidase subunit 7A-heart, mitochondrial): located in, ISS
- O13085 (Cytochrome c oxidase subunit 6A, mitochondrial): located in, ISS
- P80334 (Cytochrome c oxidase polypeptide VIIc): located in, ISS
- P80333 (Cytochrome c oxidase subunit 7A-liver, mitochondrial): located in, ISS
- P80329 (Cytochrome c oxidase subunit 5B heart, mitochondrial): located in, ISS
- cox5a (Cytochrome c oxidase subunit 5A, mitochondrial): located in, ISS
- P80331 (Cytochrome c oxidase subunit 6C): located in, ISS
- P80330 (Cytochrome c oxidase subunit 5B liver, mitochondrial): located in, ISS
- mt-cyb (Cytochrome b): located in, ISS
- P80327 (Cytochrome c oxidase polypeptide 4, mitochondrial): located in, ISS

mitochondrial matrix (cellular component, GO:0005759)
- star: located in, ISS
- ngb1: located in, ISS
- ngb2: located in, ISS

mitochondrial outer membrane (cellular component, GO:0005741)
- star: located in, ISS
- cisd2a: located in, ISS
- cisd2b: located in, ISS

mitochondrion (cellular component, GO:0005739)
- tp53: located in, ISS

multivesicular body (cellular component, GO:0005771)
- stc: located in, IDA (part of oocyte) PMID:11514339

myofilament (cellular component, GO:0036379)
- LOC110492948 (Troponin I, fast skeletal muscle): located in, IDA (part of fast muscle tissue) PMID:22592558
- A7XZM2 (EF-hand domain-containing protein): located in, IDA (part of fast muscle tissue; part of slow muscle tissue; part of cardiac ventricle) PMID:22592558
- B2DBF2 (Troponin I): located in, IDA (part of fast muscle tissue; part of slow muscle tissue; part of cardiac ventricle) PMID:22592558
- Q90WC7 (EF-hand domain-containing protein): located in, IDA (part of fast muscle tissue; part of slow muscle tissue; part of cardiac ventricle) PMID:22592558
- LOC110524780 (Troponin I, slow skeletal muscle): located in, IDA (part of slow muscle tissue) PMID:22592558
- A7XZM0 (EF-hand domain-containing protein): located in, IDA (part of slow muscle tissue) PMID:22592558
- A0A060WZI6 (EF-hand domain-containing protein): located in, IDA (part of fast muscle tissue; part of slow muscle tissue) PMID:22592558
- A0A060XSD9 (Troponin I, slow skeletal muscle): located in, IDA (part of slow muscle tissue) PMID:22592558
- A0A060VX90 (EF-hand domain-containing protein): located in, IDA (part of fast muscle tissue; part of slow muscle tissue) PMID:22592558
- D5M8S7 (Cardiac troponin I): located in, IDA (part of heart) PMID:21613513
- GSONMT00056460001: located in, IDA (part of slow muscle tissue; part of cardiac ventricle) PMID:22592558
- LOC110500060 (Troponin I, slow skeletal muscle): located in, IDA (part of slow muscle tissue) PMID:22592558

neuron projection (cellular component, GO:0043005)
- LOC110527533: located in, IDA (part of sensory hair cell; part of macula of saccule of membranous labyrinth; part of sensory epithelium) PMID:8407604
- A0A060YVE5: located in, IDA (part of sensory hair cell; part of macula of saccule of membranous labyrinth; part of sensory epithelium) PMID:8407604
- LOC110487342: located in, IDA (part of sensory hair cell; part of macula of saccule of membranous labyrinth; part of sensory epithelium) PMID:8407604
- LOC110514794: located in, IDA (part of sensory hair cell; part of macula of saccule of membranous labyrinth; part of sensory epithelium) PMID:8407604

neuronal cell body (cellular component, GO:0043025)
- LOC110527533: located in, IDA (part of nerve trunk) PMID:8407604
- Q156E2 (nitric-oxide synthase (NADPH)): located in, IDA (part of ganglion) PMID:9827640
- A0A060YVE5: located in, IDA (part of nerve trunk) PMID:8407604
- LOC110487342: located in, IDA (part of nerve trunk) PMID:8407604
- LOC110514794: located in, IDA (part of nerve trunk) PMID:8407604

nuclear aryl hydrocarbon receptor complex (cellular component, GO:0034753)
- arnt: is active in, ISS

nuclear matrix (cellular component, GO:0016363)
- vim: located in, ISS

nuclear membrane (cellular component, GO:0031965)
- IL1RL1: located in, IDA PMID:27776995
- sumo1: located in, ISS
- cyp1a3: located in, IDA (part of hepatocyte) PMID:8339279
- CYP1A3: located in, IDA (part of hepatocyte) PMID:8339279
- cyp1a1: located in, IDA (part of hepatocyte) PMID:8339279

nuclear speck (cellular component, GO:0016607)
- sumo1: located in, ISS
- hif1a: located in, ISS
- nr3c1: located in, ISS

nucleus (cellular component, GO:0005634)
- CEBPB: located in, IDA (part of hepatocyte) PMID:12130562
- Q6RKQ3: located in, IDA PMID:26108487; located in, IMP PMID:18483153
- irf-7 (IRF tryptophan pentad repeat domain-containing protein): located in, IDA PMID:18805586
- mx2: located in, IMP PMID:9188599
- pou1f1: located in, ISS; located in, IDA (part of pars intermedia of adenohypophysis) PMID:8860305
- gapdh: located in, ISS
- HSP90BA: located in, IDA (part of liver; part of hepatocyte; part of heart) PMID:20483255; located in, IDA (part of liver) PMID:16228933
- A5X2V9: located in, IDA (part of liver) PMID:20228168; located in, IDA (part of hepatocyte) PMID:12130562
- sumo1: located in, ISS
- PPARg (Peroxisome proliferator-activated receptor gamma): located in, IDA (part of preadipocyte) PMID:18579724
- esr1: located in, ISS; located in, IDA (part of hepatocyte) PMID:17662327; located in, IDA PMID:10859267
- piwil2: located in, ISS
- STAT1: located in, ISS
- rarg a: located in, IDA PMID:11589627
- myd88: located in, IDA PMID:27776995
- HSP90BB: located in, IDA (part of liver; part of hepatocyte; part of cardiac muscle cell) PMID:20483255; located in, IDA (part of liver) PMID:16228933
- tradd: located in, ISS
- gch1: located in, ISS
- rara: located in, IMP PMID:11589627
- jun: located in, IDA (part of retina) PMID:15051482
- HSC70A: located in, IDA (part of cardiac muscle cell; part of liver) PMID:20483255
- foxP3-1 (Fork-head domain-containing protein): located in, ISS
- rxr: located in, IDA PMID:11589627
- ikzf1: located in, EXP PMID:9394836; located in, ISS
- LOC110497426: located in, IDA PMID:17580313
- hif1a: located in, ISS
- rag1: located in, ISS
- A5X2V8 (CCAAT/enhancer-binding protein): located in, IDA (part of preadipocyte) PMID:18579724; located in, IDA (part of liver) PMID:20228168
- RB1: located in, IDA (part of liver) PMID:11567901
- hsc71: located in, IDA (part of cardiac muscle cell; part of liver) PMID:20483255
- HSP70a: located in, IDA (part of liver) PMID:20483255; located in, IDA (part of liver) PMID:16228933
- tp53: located in, ISS
- IRF-1: located in, ISS
- arnt: located in, IDA PMID:8940073; located in, EXP PMID:14961334
- HSP70b: located in, IDA (part of liver) PMID:20483255; located in, IDA (part of liver) PMID:16228933
- nr3c2: located in, IDA PMID:26108487; located in, IDA (part of Sertoli cell; part of vas deferens epithelium) PMID:18489781
- nr3c1: located in, IDA (part of kidney) PMID:21343325; located in, IDA PMID:26108487; located in, IDA (part of preoptic area; part of magnocellular neurosecretory cell; part of pars distalis of adenohypophysis) PMID:9570941
- dntt: located in, ISS
- foxP3-2: located in, ISS
- ifnar1b: located in, IDA PMID:24244163
- A0A060VR90: located in, ISS
- stc: located in, IDA (part of oocyte) PMID:11514339
- P06350 (Histone H1): located in, IDA (part of liver) PMID:20228168
- esr2: located in, IDA (part of hepatocyte) PMID:17662327
- rps6: located in, ISS
- cmas: located in, IDA PMID:17580313

other organism cell membrane (cellular component, GO:0044218)
- c9: is active in, ISS
- c8b: is active in, ISS

paranode region of axon (cellular component, GO:0033270)
- Q9I829: located in, ISS

perikaryon (cellular component, GO:0043204)
- th: located in, IDA (part of neuron; part of pretectal region; part of neuron; part of lateral dorsal nucleus; part of neuron) PMID:12115673
- Q9I829: located in, ISS

perinuclear region of cytoplasm (cellular component, GO:0048471)
- irf-7: located in, IDA PMID:18805586
- mx1 (Interferon-induced GTP-binding protein Mx1): located in, IMP PMID:9188599
- dhx58: located in, IDA PMID:21680521
- lep: located in, IDA (part of liver parenchyma; part of biliary ductule; part of bile canaliculus) PMID:19793092
- cyp1a3: located in, IDA (part of hepatocyte) PMID:8339279
- foxP3-1: located in, ISS
- myc: located in, IDA PMID:8736390
- IFN1: located in, IDA PMID:24244163
- CYP1A3: located in, IDA (part of hepatocyte) PMID:8339279
- cyp1a1: located in, IDA (part of hepatocyte) PMID:8339279
- foxP3-2: located in, ISS
- ifnar1b: located in, IDA PMID:24244163
- irf-3 (IRF tryptophan pentad repeat domain-containing protein): located in, IDA PMID:18805586
- ifna3: located in, IDA PMID:24244163

perivitelline space (cellular component, GO:0098595)
- stl1: located in, IDA (part of egg cell) PMID:12031414

pi-body (cellular component, GO:0071546)
- piwil2: located in, ISS

plasma membrane (cellular component, GO:0005886)
- ABCG2: located in, IDA PMID:27475308
- IL1RL1: NOT located in, IDA PMID:27776995
- c9: located in, ISS
- sumo1: located in, ISS
- SSTR1A: located in, IDA PMID:15253878
- c5ar1: located in, EXP PMID:14628104
- Abcb1: located in, IDA (part of bile canaliculus; part of hepatocyte) PMID:11557618; located in, IDA (part of hepatocyte) PMID:19008001
- Q9DFE0: located in, IDA PMID:19046637
- plp (Myelin proteolipid protein): located in, ISS
- P81018: located in, IDA PMID:19046637
- kcna2: located in, ISS
- SSTR1B: located in, IDA PMID:15253878
- B-actin: located in, ISS
- ifnar1a (Interferon alpha/beta receptor 1a): located in, ISS
- c3ar1 (C3a anaphylatoxin chemotactic receptor): located in, ISS
- adrb2: located in, ISS
- LOC110497629: located in, IDA PMID:8736390
- ifnar1b: located in, ISS
- slc4a1: located in, ISS

plasma membrane raft (cellular component, GO:0044853)
- Q6VYM5: located in, IDA (part of basolateral plasma membrane; part of pharyngeal arch derived gill) PMID:16096276

proteasome core complex (cellular component, GO:0005839)
- psmb3 (Proteasome subunit beta type-3): part of, ISS

proteasome core complex, beta-subunit complex (cellular component, GO:0019774)
- psmb3: part of, ISS
- psmb9 (Proteasome subunit beta type-9): part of, ISS

protein-containing complex (cellular component, GO:0032991)
- Q90XS7: part of, IDA PMID:7204972

proton-transporting ATP synthase complex (cellular component, GO:0045259)
- mt-atp6: part of, ISS

respiratory chain complex I (cellular component, GO:0045271)
- MT-ND4L: part of, ISS

respiratory chain complex IV (cellular component, GO:0045277)
- mt-co2: part of, ISS
- mt-co3: part of, ISS
- mt-co1: part of, ISS

rough endoplasmic reticulum (cellular component, GO:0005791)
- cyp1a3: located in, IDA (part of hepatocyte) PMID:8339279
- CYP1A3: located in, IDA (part of hepatocyte) PMID:8339279
- cyp1a1: located in, IDA (part of hepatocyte) PMID:8339279

sarcoplasm (cellular component, GO:0016528)
- A0A060WYV9: located in, IDA PMID:26111497
- P86432: located in, IDA PMID:26111497
- pvalb2: located in, IDA PMID:26111497
- P86431: located in, IDA PMID:26111497
- pvalb1: located in, IDA PMID:26111497

secretory granule lumen (cellular component, GO:0034774)
- grp: located in, ISS

smooth endoplasmic reticulum (cellular component, GO:0005790)
- cyp1a3: located in, IDA (part of hepatocyte) PMID:8339279
- CYP1A3: located in, IDA (part of hepatocyte) PMID:8339279
- cyp1a1: located in, IDA (part of hepatocyte) PMID:8339279

sperm flagellum (cellular component, GO:0036126)
- antiprot1: located in, IDA (part of efferent duct epithelium) PMID:20959146

symbiont cell surface (cellular component, GO:0106139)
- c3: is active in, ISS

terminal cisterna (cellular component, GO:0014802)
- FKB1A (peptidylprolyl isomerase): located in, IDA (part of skeletal muscle tissue) PMID:9857007
- C0KTH9 (Calsequestrin): located in, IDA (part of skeletal muscle tissue) PMID:9857007
- LOC110532252 (peptidylprolyl isomerase): located in, IDA (part of skeletal muscle tissue) PMID:9857007
- C0KTH7 (Calsequestrin): located in, IDA (part of skeletal muscle tissue) PMID:9857007
- C0KTH8 (Calsequestrin): located in, IDA (part of skeletal muscle tissue) PMID:9857007

tricellular tight junction (cellular component, GO:0061689)
- M9YY17 (Tricellulin): located in, IDA (part of gill; part of epithelium) PMID:23594608

varicosity (cellular component, GO:0043196)
- Q156E2: located in, IDA (part of hepatic artery; part of hepatic portal vein) PMID:9827640

voltage-gated potassium channel complex (cellular component, GO:0008076)
- kcna2: part of, ISS

yolk (cellular component, GO:0060417)
- rbp4b: located in, IDA PMID:15748715
- vgt: located in, IDA PMID:15748715
- Q8JIZ4: located in, IDA PMID:15748715
- rbp4a: located in, IDA PMID:15748715
- CML1: located in, IDA PMID:7843557
- Q71B03: located in, IDA PMID:15748715
- vtg1: located in, IDA PMID:15748715
- RBP: located in, IDA PMID:15748715

yolk plasma (cellular component, GO:0060418)
- stc: located in, IDA PMID:11514339

B cell differentiation (biological process, GO:0030183)
- rag2: involved in, ISS
- rag1: involved in, ISS

DNA damage response (biological process, GO:0006974)
- tp53: involved in, ISS

DNA metabolic process (biological process, GO:0006259)
- dntt: involved in, ISS

G protein-coupled receptor signaling pathway (biological process, GO:0007186)
- ghrl: involved in, ISS PMID:12970156

T cell differentiation in thymus (biological process, GO:0033077)
- rag2: involved in, ISS
- rag1: involved in, ISS

T cell proliferation (biological process, GO:0042098)
- IL1B1S (Interleukin-1): involved in, IMP PMID:11498242
- il1b: involved in, IMP PMID:11498242

V(D)J recombination (biological process, GO:0033151)
- rag2: involved in, ISS
- rag1: involved in, ISS

activation of adenylate cyclase activity (biological process, GO:0007190)
- adrb2: involved in, NAS PMID:11737201

activation of membrane attack complex (biological process, GO:0001905)
- Q9DDV9: involved in, IDA PMID:8710907
- Q98977: involved in, IDA PMID:8710907

adenylate cyclase-activating G protein-coupled receptor signaling pathway (biological process, GO:0007189)
- vip: involved in, ISS

adenylate cyclase-activating adrenergic receptor signaling pathway (biological process, GO:0071880)
- adrb2: involved in, ISS

adenylate cyclase-inhibiting adrenergic receptor signaling pathway (biological process, GO:0071881)
- adrb2: involved in, ISS

adrenergic receptor signaling pathway (biological process, GO:0071875)
- adrb2: involved in, IMP PMID:11927398
- LOC110533312 (Beta-2 adrenergic receptor): involved in, IMP PMID:11927398

aflatoxin metabolic process (biological process, GO:0046222)
- cyp2k1 (Cytochrome P450 2K1): involved in, IMP (has output 8,9-dihydro-8-(S-glutathionyl)-9-hydroxyaflatoxin B1) PMID:11038153

alpha-linolenic acid metabolic process (biological process, GO:0036109)
- FD6D: involved in, IMP (has output all-cis-octadeca-6,9,12,15-tetraenoic acid; has input alpha-linolenic acid) PMID:15465674

androgen biosynthetic process (biological process, GO:0006702)
- LH beta: involved in, IDA PMID:23045716
- 3 beta-HSD: involved in, IMP PMID:8070583
- FSH beta: involved in, IDA PMID:24194844; involved in, IDA PMID:23045716
- Q7SZK9: involved in, IDA (has input 11beta-hydroxytestosterone; has output 11-oxotestosterone)
- GTH alpha: involved in, IDA PMID:24194844; involved in, IDA PMID:23045716

antibacterial innate immune response (biological process, GO:0140367)
- CATH-1a: involved in, IDA PMID:25876762
- CATH-1am: involved in, IDA PMID:25876762
- CATH-1b: involved in, IDA PMID:25876762
- Q49TU6: involved in, IDA PMID:25876762
- CATH-2b: involved in, IDA PMID:25876762
- CATH-1B: involved in, IDA PMID:25876762
- CATH-2A: involved in, IDA PMID:25876762
- CATH-1: involved in, IDA PMID:25876762
- Q49TP2: involved in, IDA PMID:25876762
- CATH-1c: involved in, IDA PMID:25876762
- CATH-1d: involved in, IDA PMID:25876762

antiviral innate immune response (biological process, GO:0140374)
- ifng2: involved in, IDA PMID:21697489
- IFNgamma2: involved in, IDA PMID:21697489
- ifng: involved in, IDA PMID:21697489
- IFNgamma1: involved in, IDA PMID:21697489

autophagy of mitochondrion (biological process, GO:0000422)
- cisd2a: involved in, ISS
- cisd2b: involved in, ISS

bicarbonate transport (biological process, GO:0015701)
- slc4a1: involved in, ISS

biological_process (biological process, GO:0008150)
- lin52: involved in, ND
- foxP3-2: involved in, ND

calcium ion homeostasis (biological process, GO:0055074)
- gh1: involved in, ISS
- gh2: involved in, ISS
- stc: involved in, NAS PMID:15201064

cell killing (biological process, GO:0001906)
- c9: involved in, ISS
